Sarcoma, Spindle Cell
Homo sapiens, Enrichr library DisGeNET

Set type: genes associated with a disease
Resource: https://www.disgenet.org

Genes (33):
AFAP1L1, ATF2, BRAF, CDH1, CHAMP1, CSF2, DERL3, DHH, ETV6, GFAP, GSTP1, IFNG, IL6, MAML3, MCL1, MDM2, MET, MOV10L1, NF1, NOS2, NTRK1, NTRK3, PAX3, PIK3CA, PRAME,
SMARCA4, SOX2, SOX9, SYVN1, TFG, TNF, TP53, VEGFA
